Gene set: Cephalohematoma
Species: Homo sapiens
Database: Harmonizome dataset DisGeNET Gene-Phenotype Associations
Link: https://www.disgenet.org/browser/0/1/0/C2237512
Set type: phenotype
Association: gene-phenotype associations curated from genetic association studies
Measurement: genetic association by data aggregation from genome-wide association and other genetic association studies

Genes (7):
- GP1BA (glycoprotein Ib platelet subunit alpha)
- CD109 (CD109 molecule)
- ITGA2 (integrin subunit alpha 2)
- GP1BB (glycoprotein Ib platelet subunit beta)
- ITGB3 (integrin subunit beta 3)
- ITGA2B (integrin subunit alpha 2b)
- F2 (coagulation factor II, thrombin)
